InterPro Predicted Protein Domain Annotations
Organism: Homo sapiens
Source: Harmonizome
Protein domains predicted for gene products based on sequence similarity to known domain signatures

BCAS1 (Novel Amplified in Breast Cancer-1)
MAP3K15, MAP3K5, MAP3K6 (Domain of unknown function DUF4071)
VHL (von Hippel-Lindau disease tumour suppressor, alpha domain)
SLC27A1 (Fatty acid transport protein 1)
SGCA (Alpha-sarcoglycan)
SNX33 (Sorting nexin-33)
PPP1R18, TPRN (Phostensin/Taperin N-terminal domain)
ENOSF1 (Mandelate racemase/muconate lactonizing enzyme, N-terminal domain)
DEAF1 (Transcription factor DEAF-1)
ABCB6 (ATP-binding cassette subfamily B member 6)
GPX7, GPX8 (Glutathione peroxidase Gpx7, putative)
DNAH6 (Dynein heavy chain 6, axonemal)
MLH1, PMS1, PMS2 (DNA mismatch repair protein family)
SSTR1, SSTR2, SSTR3, SSTR4, SSTR5 (Somatostatin receptor family)
HADHA (Fatty acid oxidation complex, alpha subunit, mitochondrial)
GNAS (Neuroendocrine-specific golgi P55)
PTPRC (Protein tyrosine phosphatase, receptor type, N-terminal)
ABCB9 (ATP-binding cassette subfamily B member 9)
AP4E1 (AP-4 complex subunit epsilon-1, C-terminal)
CGA, GPHA2 (Glycoprotein hormone alpha chain)
CHD3 (Chromodomain-helicase-DNA-binding protein 3)
ATP2B1, ATP2B2, ATP2B3, ATP2B4 (Plasma membrane calcium transporting P-type ATPase, C-terminal)
CLIC6 (Chloride intracellular channel protein 6)
IVNS1ABP (Influenza virus NS1A-binding protein)
TRPV2 (Transient receptor potential channel, vanilloid 2)
FAM162A, FAM162B (Protein of unknown function DUF1075)
NAXD (ATP-dependent (S)-NAD(P)H-hydrate dehydratase)
OVCA2 (Serine hydrolase FSH)
MRPL2, RPL8 (Ribosomal protein L2)
POLR2E (DNA-directed RNA polymerase RPB5 subunit, eukaryote/virus)
